Immunoglobulin I-set
Caenorhabditis elegans, WormEnrichr library InterPro Domains 2019

Set type: genes whose proteins contain a domain or belong to a family

Genes (23):
cam-1, dim-1, egl-15, igdb-2, madd-4, oig-1, ptp-3, pxn-1, rig-4, rig-6, sax-3, sma-10, syg-1, syg-2, ttn-1, unc-22, unc-52, unc-89, zig-2, zig-3, zig-4, zig-5, zig-8
